antisocial personality disorder
Caenorhabditis elegans, Alliance of Genome Resources disease annotations

A personality disorder that involves a pervasive pattern of disregard for, and violation of, the rights of others that begins in childhood or early adolescence and continues into adulthood.

Identifier: DOID:10939
Synonyms: antisocial behavior; Antisocial Behavior Following Childhood Maltreatment, Susceptibility To; Antisocial Personalities; Antisocial Personality; Antisocial Personality Disorders; asocial personality
Parent terms: is a personality disorder
Evidence codes: IEA electronic annotation

Associated genes (13):
- pgp-1 (Multidrug resistance protein pgp-1): implicated via orthology, IEA based on ABCB1 (Hsa)
- pgp-12 (P-GlycoProtein related): implicated via orthology, IEA based on ABCB1 (Hsa)
- pgp-14 (P-glycoprotein 14): implicated via orthology, IEA based on ABCB1 (Hsa)
- pgp-2 (ABC-type xenobiotic transporter): implicated via orthology, IEA based on ABCB1 (Hsa)
- pgp-3 (Multidrug resistance protein pgp-3): implicated via orthology, IEA based on ABCB1 (Hsa)
- pgp-4 (P-GlycoProtein related): implicated via orthology, IEA based on ABCB1 (Hsa)
- pgp-5 (P-GlycoProtein related): implicated via orthology, IEA based on ABCB1 (Hsa)
- pgp-6 (P-GlycoProtein related): implicated via orthology, IEA based on ABCB1 (Hsa)
- pgp-7 (P-GlycoProtein related): implicated via orthology, IEA based on ABCB1 (Hsa)
- pgp-8 (P-GlycoProtein related): implicated via orthology, IEA based on ABCB1 (Hsa)
- pgp-9 (P-GlycoProtein related): implicated via orthology, IEA based on ABCB1 (Hsa)
- ser-4 (G-protein coupled receptors family 1 profile domain-containing protein): implicated via orthology, IEA based on HTR1B (Hsa)
- stg-1 (STarGazin (mammalian calcium channel) homolog): implicated via orthology, IEA based on Cacng8 (Mmu)
